Transcription factor: SIX6 (SIX homeobox 6)
Species: Homo sapiens
Database: ChEA3 tissue library, colon
Content: genes co-expressed with the factor in samples of this tissue

Co-expressed genes (300):
REXO1L1P, PGM5P2, RP11-192H23.4, TBC1D8B, PACRGL, USP17L11, HLA-V, BTBD19, BBS5, MROH7, RP11-814E24.1, TRIM16L, RP11-536C10.3, ZNF556, AL136097.1, EBPL, SFI1, ZNF567, IGHVII-30-43, RP11-536C10.11, LTBR, RP11-208P4.1, AC073065.3, BOLL, BLOC1S6,
PNPT1, TARM1, C15orf40, LDHBP1, ZNF585B, SLC38A9, RP11-804M7.1, GRAMD4P3, VN1R4, RP11-536C10.21, RP11-566K19.12, MGC2752, TTI2, DNAJC5B, ZNF90, BOD1L2, ZBTB25, GATD1, ASTN2, GEMIN6, BORCS8, MYT1L, ZNF70, RP11-153I24.5, CDHR4,
LRRC57, KPNA5, CA5A, DIRAS2, AC079753.4, ELOA3P, RP4-701O16.5, RP11-618M23.1, ZNF66, ANKLE2, ADAMTSL3, DUX4L25, SEPTIN7P2, SLC60A2, ZNF283, PABIR3, CFAP54, RP11-432M8.2, CT476828.21, CT476828.5, ZSCAN22, MTFMT, MAP1LC3C, TAF8, TMEM182,
ZNF347, FSIP2, METTL21A, RP11-68E19.1, FUT8, RP11-124D2.7, ZNF665, RP11-12A20.6, XPNPEP3, SPATA31E2P, RP11-10O17.1, PCDH11Y, E2F3P2, ZBTB8A, GABPB2, MSH5, FAM90A24, GTF2H2, OR2M2, HM190170.1, PCSK5, NBPF9, CFAP53P1, RP11-63N3.2, NEFMP1,
PRM2, YIPF4, LRMDA, CTD-2521M24.4, HEMK1, RIMS2, USP33, MTCO3P39, KCNJ6, HHLA1, METTL2B, FEM1A, AL354828.2, TMEM45A, RP11-331G2.6, KIAA1328, RP11-166J5.1, MAPKAPK5, NDUFS5P6, AMY1C, RP11-47I22.4, IRGQ, SPACA5B, RP11-279O22.1, TBXA2R,
AC008565.1, INGX, RNASE9, RP11-570L14.1, LRTOMT, RILPL2, ZNF724, ALOX12P2, FBXO43, ZNF506, PIPSL, FBXL18, ELOCP33, SCAI, SPATA31E3P, AC004813.1, CCR4, ZNF490, RP11-44M6.3, GTF2IRD2, PEAK1, AGO3, SFT2D2, FAM90A12, MAB21L3,
SLC16A2, HERC2P9, VPS13B, CCDC150, SPACA6, ZNF554, CCDC90B, ZNF766, C5AR2, AC012454.4, RP11-174E22.2, TRIM72, AP1M1, MTND2P12, SPINK9, ELMOD1, ZNF793, SPACA9, ATCAY, AL354828.1, IAPP, CCL5, ZDHHC24, MIR9-1HG, TMEM212,
HFE, RP11-270M14.1, FRMPD1, HAP1, MTND2P22, ROCK1P1, RASGRP3, DHODH, FAM90A13, SOD2, NEDD4, LRCH3, AC025335.1, KLK2, CTRC, UBQLN1P1, VASH2, IHO1, OR2T1, RPS6P20, HSCB, FOXD4L5, PKNOX2, CMB9-22P13.1, NOL9,
ZNF850, ARHGAP42P4, AC111200.2, ZNF317P1, CNKSR3, RPS6KA5, TBC1D32, TRIM41, DUX4L13, HMGB1P39, PRR21, SLC35E3, AC005176.2, TMEM145, HELB, SENP7, TBC1D24, WDR31, KCNE4, DNAAF1, NDUFV3, PCDHGA6, NKAP, TPRX1, DUX4L21,
HOGA1, ZNF544, CFAP97D1, TONSL, POLE, TMEM120B, KNTC1, ZCCHC8, CRX, ARHGAP42P1, LA16C-431H6.6, RP11-249L12.1, ZNF8, AC109486.1, XIRP2, AC110926.4, SH2D3A, S1PR2, MAST1, ATP9B, CCDC142, ZNF543, ZNF7, SPMIP5, STAC2,
ATXN3, RASEF, RP11-597A11.3, TMEM266, ZNF426, STAG3L5P, ADRA1A, RNF115, SMG1P1, TMEM192, SMG1P3, ARIH2OS, PPP1R26P3, AC019109.1, ZNF26, IFT20, VAX1, TBCCD1, NSRP1, ODF2L, SLC27A5, SBF2, DPY19L2P2, PRSS27, ZNF791,
CTC-539A10.7, HNRNPA1P40, PSMD9, ZNF431, AL590235.1, NR1I3, ZGRF1, S1PR3, AC026369.1, RP11-345J4.5, TRPM7, RP11-307A17.2, WDPCP, C17orf75, RTTN, AF111168.1, POMGNT1, RP11-1217F2.18, STAG3L3, FTO, DNAJC10, TSPAN10, MDM2, MTCYBP15, ZNF90P3
